exocrine system development
Bos taurus, Gene Ontology annotations

Progression of the exocrine system over time, from its formation to a mature structure. The exocrine system is a system of hormones and glands, where the glands secrete straight to a target site via ducts or tubes. The human exocrine system includes the salivary glands, sweat glands and many glands of the digestive system.

Identifier: GO:0035272
Parent terms: is a system development; is a animal gross anatomical part developmental process
Child terms with annotated genes: salivary gland development (5); exocrine pancreas development (2); lacrimal gland development (1)
Aspect: biological process
Evidence codes: IEA electronic annotation; ISS sequence or structural similarity

Genes annotated directly (1):
- RAB26 (RAB26, member RAS oncogene family): involved in, ISS; IEA

Further genes annotated to more specific terms (7):
- FGF10 (fibroblast growth factor 10)
- SRP54 (signal recognition particle 54)
- PTF1A (pancreas associated transcription factor 1a)
- TGFB2 (transforming growth factor beta 2)
- TGFB1 (transforming growth factor beta 1)
- NKX3-1 (NK3 homeobox 1)
- ASCL3 (achaete-scute family bHLH transcription factor 3)
